GO0014047 glutamate secretion
Rattus norvegicus, miEAA, miRWalk GO mature

microRNAs (4):
- rno-miR-134-5p
- rno-let-7d-5p
- rno-miR-376b-5p
- rno-miR-124-3p
